Organism: Xenopus laevis
Source: Alliance of Genome Resources disease annotations
Evidence codes: IEA electronic annotation

Associated genes (10):
- agt.L (angiotensinogen L homeolog): implicated via orthology, IEA based on AGT (Hsa)
- agt.S (angiotensinogen S homeolog): implicated via orthology, IEA based on AGT (Hsa)
- bmp2.L (bone morphogenetic protein 2 L homeolog): implicated via orthology, IEA based on BMP2 (Hsa)
- bmp2.S (bone morphogenetic protein 2 S homeolog): implicated via orthology, IEA based on BMP2 (Hsa)
- bmp4.L (bone morphogenetic protein 4 L homeolog): implicated via orthology, IEA based on BMP4 (Hsa)
- bmp4.S (bone morphogenetic protein 4 S homeolog): implicated via orthology, IEA based on BMP4 (Hsa)
- col1a1.L (collagen, type I, alpha 1 L homeolog): implicated via orthology, IEA based on COL1A1 (Hsa)
- col1a1.S (collagen, type I, alpha 1 S homeolog): implicated via orthology, IEA based on COL1A1 (Hsa)
- vdr.L (vitamin D receptor L homeolog): implicated via orthology, IEA based on VDR (Hsa)
- vdr.S (vitamin D receptor S homeolog): implicated via orthology, IEA based on VDR (Hsa)

Further genes annotated to more specific terms (2):
foxl1.L, foxl1.S

Disease: otosclerosis
An otitis interna characterized by isolated endochondral bone sclerosis of the labyrinthine capsule.
Identifier: DOID:12185
Synonyms: otoscleroses; otospongioses; otospongiosis; OTS
Parent terms: is a autosomal dominant disease; is a inner ear disease
Child terms with annotated genes: otosclerosis 11 (2)
